# CCDC136

Organism: Homo sapiens
Source: Enrichr library BioPlex 2017
Set type: proteins that physically interact with the named protein or belong to its complex
Resource: http://bioplex.hms.harvard.edu/

Genes (16):
- ASB7 (ankyrin repeat and SOCS box containing 7)
- CCDC77 (coiled-coil domain containing 77)
- CCDC85B (coiled-coil domain containing 85B)
- CCDC85C (coiled-coil domain containing 85C)
- CCDC88A (coiled-coil and HOOK domain protein 88A)
- COG5 (component of oligomeric golgi complex 5)
- CTTNBP2 (cortactin binding protein 2)
- EXOC3 (exocyst complex component 3)
- GCC2 (GRIP and coiled-coil domain containing 2)
- HERC2 (HECT and RLD domain containing E3 ubiquitin protein ligase 2)
- KXD1 (KxDL motif containing 1)
- LOC100507290
- NEURL4 (neuralized E3 ubiquitin protein ligase 4)
- RGPD5 (RANBP2 like and GRIP domain containing 5)
- SYNC (syncoilin, intermediate filament protein)
- ZNF197 (zinc finger protein 197)
